homeostasis of number of cells
Homo sapiens, miEAA, miRPathDB GO Biological process mature

microRNAs (46):
- hsa-let-7a-5p
- hsa-miR-101-3p
- hsa-miR-106a-5p
- hsa-miR-1179
- hsa-miR-125a-5p
- hsa-miR-125b-5p
- hsa-miR-126-3p
- hsa-miR-126-5p
- hsa-miR-128-3p
- hsa-miR-135a-5p
- hsa-miR-135b-5p
- hsa-miR-138-5p
- hsa-miR-140-5p
- hsa-miR-145-5p
- hsa-miR-146a-5p
- hsa-miR-148a-3p
- hsa-miR-153-3p
- hsa-miR-155-5p
- hsa-miR-17-5p
- hsa-miR-181a-5p
- hsa-miR-181c-5p
- hsa-miR-184
- hsa-miR-199a-5p
- hsa-miR-19a-3p
- hsa-miR-200a-3p
- hsa-miR-200b-3p
- hsa-miR-200c-3p
- hsa-miR-205-5p
- hsa-miR-206
- hsa-miR-20b-5p
- hsa-miR-21-5p
- hsa-miR-218-5p
- hsa-miR-22-3p
- hsa-miR-221-3p
- hsa-miR-222-3p
- hsa-miR-223-3p
- hsa-miR-27a-3p
- hsa-miR-29a-3p
- hsa-miR-29b-1-5p
- hsa-miR-29b-3p
- hsa-miR-34a-5p
- hsa-miR-429
- hsa-miR-451a
- hsa-miR-484
- hsa-miR-494-3p
- hsa-miR-9-5p
